Relations of Homo sapiens SEMA4D in MSigDB transcription factor motif sets, through Pathway Commons

SEMA4D has its expression controlled by GATA1; MEF2A.